# mitochondrial inner membrane

Organism: Arabidopsis thaliana
Source: Gene Ontology annotations
Aspect: cellular component
Evidence codes: EXP inferred from experiment; HDA high-throughput direct assay; IBA biological aspect of ancestor; IDA direct assay; IEA electronic annotation; ISS sequence or structural similarity

The inner, i.e. lumen-facing, lipid bilayer of the mitochondrial envelope. It is highly folded to form cristae.

Genes annotated directly (63):
- APC1 (Mitochondrial substrate carrier family protein): located in, EXP PMID:22062157; IEA
- APC2: located in, EXP PMID:22062157; IEA
- APC3 (Mitochondrial substrate carrier family protein): located in, EXP PMID:22062157; IEA
- AT1G09575 (calcium uniporter-like protein (DUF607)): located in, EXP PMID:28031475; IEA
- AT1G14560 (Mitochondrial substrate carrier family protein): is active in, IBA | located in, IDA PMID:23590975; IEA
- AT1G51980 (Insulinase (Peptidase family M16) protein): located in, EXP PMID:18189341; IEA
- AT1G53530 (Peptidase S24/S26A/S26B/S26C family protein): located in, EXP PMID:28936218; IEA
- AT2G07727 (cytochrome b): located in, EXP PMID:18189341; IEA
- AT2G07783 (miscRNA): located in, IDA PMID:18644794; IEA
- AT2G19080 (metaxin-like protein): located in, HDA PMID:14730085; IEA
- AT2G31140 (Peptidase S24/S26A/S26B/S26C family protein): located in, EXP PMID:28936218; IEA
- AT3G03420 (Ku70-binding family protein): located in, EXP PMID:28936218; IEA
- AT3G21390 (Mitochondrial substrate carrier family protein): is active in, IBA | located in, EXP PMID:22426856; IEA
- AT3G27240 (Cytochrome C1 family): located in, EXP PMID:18189341; IEA
- AT3G46430 (ATP synthase): located in, EXP PMID:15276431; IEA
- AT4G00290 (Mechanosensitive ion channel protein): located in, IDA PMID:27505616
- AT4G26180 (Mitochondrial substrate carrier family protein): is active in, IBA | located in, IDA PMID:23590975; IEA
- AT4G32060 (calcium-binding EF hand family protein): located in, EXP PMID:26530087; IEA
- AT4G32470 (Cytochrome bd ubiquinol oxidase, 14kDa subunit): located in, EXP PMID:18189341; IEA
- AT4G39690 (MICOS complex subunit): located in, IDA PMID:26898467; IDA PMID:31118221; IEA
- AT5G13430 (Ubiquinol-cytochrome C reductase iron-sulfur subunit): located in, EXP PMID:11870776; EXP PMID:12606038; EXP PMID:18189341; IEA
- AT5G13440 (Ubiquinol-cytochrome C reductase iron-sulfur subunit): located in, EXP PMID:11870776; EXP PMID:12606038; EXP PMID:18189341; IEA
- AT5G20090 (Uncharacterized protein family (UPF0041)): is active in, IBA | located in, IEA; ISS
- AT5G25450 (Cytochrome bd ubiquinol oxidase, 14kDa subunit): located in, EXP PMID:18189341; IEA
- AT5G40810 (Cytochrome C1 family): located in, EXP PMID:18189341; EXP PMID:18305213; IEA
- AT5G43680 (uncharacterized protein): located in, IDA PMID:27609835
- AT5G48970 (Mitochondrial substrate carrier family protein): is active in, IBA | located in, EXP PMID:22426856; IEA
- AT5G51740 (Peptidase family M48 family protein): is active in, IBA | located in, EXP PMID:28936218; IEA
- ccmFC (cytochrome c biogenesis FC): is active in, IBA | located in, IDA PMID:18644794; IEA
- ccmFN1 (cytochrome c biogenesis FN1): located in, IDA PMID:18644794; IEA
- CCMFN2: located in, IDA PMID:16236729; IDA PMID:18644794; IEA
- CCMH (cytochrome c biogenesis protein family): located in, IDA PMID:16236729; IEA
- CLS (cardiolipin synthase): located in, IDA PMID:24443516; IEA
- COX15 (cytochrome c oxidase 15): is active in, IBA | located in, ISS; IEA
- COX19-1 (cytochrome c oxidase 19-1): located in, IDA PMID:17712601
- COX19-2 (cytochrome c oxidase 19-2): located in, IDA PMID:17712601
- G1 (transmembrane protein G1P-related 1): is active in, IBA | located in, IDA PMID:11069919; IEA
- GCP1 (glycoprotease 1): located in, IDA PMID:19694617; IEA
- HCC1 (electron transport SCO1/SenC family protein): located in, EXP PMID:21041373; IEA
- MPPalpha (mitochondrial processing peptidase alpha subunit): located in, HDA PMID:14730085; EXP PMID:18189341; EXP PMID:22131051; IEA
- MPPBETA (Insulinase (Peptidase family M16) protein): located in, HDA PMID:14730085; EXP PMID:18189341; IEA
- MT-CYB: located in, EXP PMID:18189341; IEA
- MTM1: located in, IEA; ISS PMID:10930523
- NDA1 (alternative NAD(P)H dehydrogenase 1): located in, IDA PMID:16258072; IEA
- NDA2 (alternative NAD(P)H dehydrogenase 2): located in, IDA PMID:16258072; IEA
- NDC1 (NAD(P)H dehydrogenase C1): located in, IDA PMID:16258072; IEA
- NDPK3 (nucleoside diphosphate kinase 3): located in, IDA PMID:11718729
- OEP16-3 (Mitochondrial import inner membrane translocase subunit Tim17/Tim22/Tim23 family protein): located in, EXP PMID:21841088; IEA
- OXA1 (inner membrane OXA1-like protein): is active in, IBA | located in, IDA PMID:11148275; IEA
- PETC (photosynthetic electron transfer C): located in, IDA PMID:31118221; IEA
- PHB3 (prohibitin 3): located in, EXP PMID:12837548; EXP PMID:14671022; EXP PMID:17883375; EXP PMID:18189341; 3 more
- PUMP1 (plant uncoupling mitochondrial protein 1): is active in, IBA | located in, IDA PMID:17148605; IEA
- SDH5 (succinate dehydrogenase 5): located in, EXP PMID:11743114; IEA
- SDP6 (FAD-dependent oxidoreductase family protein): located in, EXP PMID:12586344; IEA
- TIM17-2 (translocase inner membrane subunit 17-2): located in, HDA PMID:14730085; IDA PMID:15722347; IEA
- TIM23-1 (translocase of inner mitochondrial membrane 23): located in, IDA PMID:12692332; IEA
- TIM23-2 (translocase inner membrane subunit 23-2): located in, HDA PMID:14730085; IEA
- TIM44-2 (translocase inner membrane subunit 44-2): located in, HDA PMID:14730085; IEA
- TIM50 (Haloacid dehalogenase-like hydrolase (HAD) superfamily protein): located in, HDA PMID:14730085; IEA
- TOM20-2 (translocase outer membrane 20-2): located in, HDA PMID:14730085
- TOM20-3 (translocase of outer membrane 20 kDa subunit 3): located in, HDA PMID:14730085
- TOM40 (translocase of the outer mitochondrial membrane 40): located in, HDA PMID:14730085
- TXR1 (Protein Transporter, Pam16): located in, IDA PMID:24153405; IEA

Genes annotated directly: is active in, IBA | located in, IEA (30):
AT3G62790 ABCB25 AAC1 AT3G44370 ATPQ AT1G80230 ABCB24 AT1G51650 DIC3 AT1G02410 ABCB23 ER-ANT1 PHT3;1 AT5G19760 AAC3 UCP5 ETFQO OXA1L AT2G47690 PHT3;2 AAC2 AT3G15640 PPT1 PM-ANT PHT3;3
PYRD DIC2 UCP2 UCP3 AT3G03070

Genes annotated directly: located in, IEA (127):
- ADNT1 (adenine nucleotide transporter 1)
- AOX1A (alternative oxidase 1A)
- AOX1B (alternative oxidase 1B)
- AOX1C (alternative oxidase 1C)
- AOX1D (alternative oxidase 1D)
- AOX2 (alternative oxidase 2)
- AT1G14450 (NADH dehydrogenase (ubiquinone)s)
- AT1G18320 (Mitochondrial import inner membrane translocase subunit Tim17/Tim22/Tim23 family protein)
- AT1G29960 (Peptidase S24/S26A/S26B/S26C family protein)
- AT1G48510 (Surfeit locus 1 cytochrome c oxidase biogenesis protein)
- AT1G49140 (NADH dehydrogenase ubiquinone 1 beta subcomplex subunit 10-B-like protein (Complex I subunit NDUFS6))
- AT1G62730 (Terpenoid synthases superfamily protein)
- AT1G72170 (MICOS complex subunit, putative (DUF543))
- AT1G76200 (NADH dehydrogenase ubiquinone 1 beta subcomplex subunit)
- AT1G78180 (Mitochondrial substrate carrier family protein)
- AT2G02050 (NADH-ubiquinone oxidoreductase B18 subunit)
- AT2G02510 (NADH dehydrogenase (ubiquinone)s)
- AT2G03690 (coenzyme Q biosynthesis Coq4 family protein / ubiquinone biosynthesis Coq4 family protein)
- AT2G07698 (ATPase, F1 complex, alpha subunit protein)
- AT2G07741 (ATPase, F0 complex, subunit A protein)
- AT2G07785 (NADH dehydrogenase family protein)
- AT2G07786 (miscRNA)
- AT2G22730 (Major facilitator superfamily protein)
- AT2G33220 (GRIM-19 protein)
- AT2G35795 (Chaperone DnaJ-domain superfamily protein)
- AT2G36540 (Haloacid dehalogenase-like hydrolase (HAD) superfamily protein)
- AT2G46320 (Mitochondrial substrate carrier family protein)
- AT2G47380 (Cytochrome c oxidase subunit Vc family protein)
- AT3G03060 (P-loop containing nucleoside triphosphate hydrolases superfamily protein)
- AT3G03100 (NADH:ubiquinone oxidoreductase, 17.2kDa subunit)
- AT3G05510 (Phospholipid/glycerol acyltransferase family protein)
- AT3G08610 (NADH dehydrogenase ubiquinone 1 alpha subcomplex subunit)
- AT3G08980 (Peptidase S24/S26A/S26B/S26C family protein)
- AT3G09700 (Chaperone DnaJ-domain superfamily protein)
- AT3G11560 (LETM1-like protein)
- AT3G12260 (LYR family of Fe/S cluster biogenesis protein)
- AT3G18410 (NADH dehydrogenase ubiquinone 1 beta subcomplex subunit 10-B-like protein (Complex I subunit NDUFS6))
- AT3G20240 (Mitochondrial substrate carrier family protein)
- AT3G24200 (FAD/NAD(P)-binding oxidoreductase family protein)
- AT3G29760 (Haloacid dehalogenase-like hydrolase (HAD) superfamily protein)
- AT3G47630 (translocator assembly/maintenance protein)
- AT3G62400 (cytochrome C oxidase subunit)
- AT4G02580 (NADH-ubiquinone oxidoreductase 24 kDa subunit)
- AT4G14145 (cytochrome C oxidase assembly protein)
- AT4G21105 (cytochrome-c oxidase/ electron carrier)
- AT4G26055 (uncharacterized protein)
- AT4G26965 (NADH:ubiquinone oxidoreductase, 17.2kDa subunit)
- AT4G28005 (NADH dehydrogenase ubiquinone 1 alpha subcomplex subunit)
- AT4G36820 (calcium uniporter (DUF607))
- AT4G37830 (cytochrome c oxidase-like protein)
- AT5G03030 (Chaperone DnaJ-domain superfamily protein)
- AT5G06220 (LETM1-like protein)
- AT5G08670 (ATP synthase alpha/beta family protein)
- AT5G08680 (ATP synthase alpha/beta family protein)
- AT5G08690 (ATP synthase alpha/beta family protein)
- AT5G39900 (Small GTP-binding protein)
- AT5G40382 (Cytochrome c oxidase subunit Vc family protein)
- AT5G47030 (ATPase, F1 complex, delta/epsilon subunit)
- AT5G47570 (NADH dehydrogenase ubiquinone 1 beta subcomplex subunit)
- AT5G47890 (NADH-ubiquinone oxidoreductase B8 subunit)
- AT5G52840 (NADH-ubiquinone oxidoreductase-like protein)
- AT5G55510 (Mitochondrial import inner membrane translocase subunit Tim17/Tim22/Tim23 family protein)
- AT5G57080 (uncharacterized protein)
- AT5G57300 (S-adenosyl-L-methionine-dependent methyltransferases superfamily protein)
- AT5G61310 (Cytochrome c oxidase subunit Vc family protein)
- AT5G64970 (Mitochondrial substrate carrier family protein)
- atp1 (ATPase subunit 1)
- ATP3 (gamma subunit of Mt ATP synthase)
- ATP5 (delta subunit of Mt ATP synthase)
- ATP6-1
- atp6-2
- BAC2 (Mitochondrial substrate carrier family protein)
- BOU (Mitochondrial substrate carrier family protein)
- CI51 (51 kDa subunit of complex I)
- CIB22 (LYR family of Fe/S cluster biogenesis protein)
- COQ3 (coenzyme Q 3)
- COX10 (cytochrome c oxidase 10)
- EMB1467 (NADH-ubiquinone dehydrogenase)
- FRO1
- ftsh10 (FTSH protease 10)
- FTSH11 (FTSH protease 11)
- ftsh3 (FTSH protease 3)
- ftsh4 (FTSH protease 4)
- HCC2 (Thioredoxin superfamily protein)
- LETM1 (LETM1-like protein)
- LETM2 (LETM1-like protein)
- MBAC1 (Mitochondrial substrate carrier family protein)
- MEE4 (GRIM-19 protein)
- MEE67 (Mitochondrial import inner membrane translocase subunit Tim17/Tim22/Tim23 family protein)
- MGP1 (MALE GAMETOPHYTE DEFECTIVE 1)
- mSFC1 (Mitochondrial substrate carrier family protein)
- nad4 (NADH dehydrogenase subunit 4)
- NAD9
- ND1
- ND2
- ND5
- NDB1 (NAD(P)H dehydrogenase B1)
- NDB2 (NAD(P)H dehydrogenase B2)
- NDB3 (NAD(P)H dehydrogenase B3)
- NDB4 (NAD(P)H dehydrogenase B4)
- PHB1 (prohibitin 1)
- PHB2 (prohibitin 2)
- PHB4 (prohibitin 4)
- PHB5 (prohibitin 5)
- PHB6 (prohibitin 6)
- PHB7 (prohibitin 7)
- PPR336 (pentatricopeptide repeat 336)
- PSD1 (phosphatidylserine decarboxylase 1)
- SAMTL (mitochondrial substrate carrier family protein)
- SD3 (import inner membrane translocase subunit)
- SDH1-1 (succinate dehydrogenase 1-1)
- SDH1-2 (succinate dehydrogenase 1-2)
- SDH2-1 (succinate dehydrogenase 2-1)
- SDH2-2 (succinate dehydrogenase 2-2)
- SDH2-3 (succinate dehydrogenase 2-3)
- SDH3-1 (succinate dehydrogenase 3-1)
- SDH3-2 (succinate dehydrogenase 3-2)
- SDH4 (succinate dehydrogenase subunit 4)
- SDH6 (succinate dehydrogenase subunit)
- SDH7 (succinate dehydrogenase subunit)
- SDH8 (succinate dehydrogenase subunit)
- SHS1 (Mitochondrial substrate carrier family protein)
- SURF1 (Surfeit locus 1 cytochrome c oxidase biogenesis protein)
- TIM17-1 (translocase inner membrane subunit 17-1)
- TIM17-3 (translocase inner membrane subunit 17-3)
- TIM23-3 (translocase inner membrane subunit 23-3)
- TIM44-1 (translocase inner membrane subunit 44-1)

Genes annotated directly: located in, ISS; IEA (18):
- AT2G07687 (Cytochrome c oxidase, subunit III)
- AT5G05370 (Cytochrome b-c1 complex, subunit 8 protein)
- AT5G59613 (ATP synthase)
- AT1G57610 (calcium uniporter (DUF607))
- AT2G01090 (Ubiquinol-cytochrome C reductase hinge protein)
- ABC1 (ABC transporter 1)
- DFC (DHFS-FPGS homolog C)
- AT2G40765 (uncharacterized protein)
- COX3
- AT5G42610 (calcium uniporter (DUF607))
- cox1 (cytochrome c oxidase subunit 1)
- AT3G10860 (Cytochrome b-c1 complex, subunit 8 protein)
- AT5G61880 (Protein Transporter, Pam16)
- AT3G52730 (ubiquinol-cytochrome C reductase UQCRX/QCR9-like family protein)
- AT2G23790 (calcium uniporter (DUF607))
- AT1G15120 (Ubiquinol-cytochrome C reductase hinge protein)
- cox2 (cytochrome c oxidase subunit 2)
- AT1G23465 (Peptidase S24/S26A/S26B/S26C family protein)

Genes annotated directly: is active in, IBA (19):
ABCB28, AT1G19140, AT1G52710, AT1G53760, AT1G65080, AT1G74130, AT1G74140, AT2G20940, AT2G26360, AT2G44525, AT2G46455, AT3G05550, AT4G11440, ATH9, Mfl1, nad7, RBL12, SAMC1, SAMC2

Genes annotated directly: located in, IEA; ISS (4):
- AT1G22520 (MICOS complex subunit Mic10-like protein (DUF543))
- AT4G05590 (pyruvate carrier-like protein)
- AT4G14695 (Uncharacterized protein family (UPF0041))
- AT4G22310 (Uncharacterized protein family (UPF0041))

Further genes annotated to more specific terms (14):
AR192, AT2G36550, AT3G07910, AT3G25120, AT3G49560, AT4G26190, AT5G24650, AT5G66650, ATOEP16-4, FTSH12, MGE1, TIM10, TOM20-1, TOM20-4

Identifier: GO:0005743
Synonyms: inner mitochondrial membrane; inner mitochondrion membrane; mitochondrion inner membrane
Parent terms: is a organelle inner membrane; is a mitochondrial membrane
Child terms with annotated genes: extrinsic component of mitochondrial inner membrane (5); inner mitochondrial membrane protein complex (51); matrix side of mitochondrial inner membrane (1)
